# positive regulation of phosphatidylinositol 3-kinase/protein kinase B signal transduction

Organism: Danio rerio
Source: Gene Ontology annotations
Aspect: biological process
Evidence codes: IBA biological aspect of ancestor; IDA direct assay; IEA electronic annotation; IMP mutant phenotype

Any process that activates or increases the frequency, rate or extent of phosphatidylinositol 3-kinase/protein kinase B signal transduction.

Genes annotated directly (4):
- aggf1 (angiogenic factor with G-patch and FHA domains 1): acts upstream of or within, IMP PMID:23197652
- extl3 (exostosin like glycosyltransferase 3): involved in, IEA
- hcst (hematopoietic cell signal transducer): involved in, IEA; IBA
- vegfaa (vascular endothelial growth factor Aa): acts upstream of or within, IDA PMID:16537812

Genes annotated directly: involved in, IBA (19):
ddr1, ddr2a, ddr2b, igf1rb, ntrk1, ntrk2b, ntrk3a, ntrk3b, pdgfaa, pdgfbb, pdgfc, prr5a, prr5b, prr5l, rictora, rictorb, ryk, si:ch73-40a2.1, tek

Identifier: GO:0051897
Synonyms: positive regulation of phosphatidylinositol 3-kinase signaling/protein kinase B signal transduction; positive regulation of PI3K-PKB/Akt pathway; positive regulation of PI3K/Akt signal transduction; positive regulation of PI3K/PKB signal transduction
Parent terms: is a regulation of phosphatidylinositol 3-kinase/protein kinase B signal transduction; is a positive regulation of intracellular signal transduction
Regulates: positively regulates phosphatidylinositol 3-kinase/protein kinase B signal transduction
